Gene set: water-soluble vitamin biosynthetic process (GO:0042364)
Species: Saccharomyces cerevisiae
Database: YeastEnrichr library GO Biological Process 2018
Set type: genes annotated to a Gene Ontology biological process

Genes (25):
SPE1, RIB4, ISA2, BIO5, PAN6, ECM31, BIO3, BIO2, MIS1, RIB7, RIB2, SNO1, RIB5, SPE4, RIB3, BIO4, SPE2, FMS1, SNO2, PAN5, ABZ2, ISA1, RIB1, SPE3, SNO3
